Compounds and their targets, DrugCentral
Organism: Human rhinovirus sp

haloperidol: Protease (protease; pKi 7; enzyme)
indinavir: Protease (protease; pKi 8.48; enzyme)
pleconaril: Protease (protease; pEC50 7.24; enzyme)
saquinavir: Protease (protease; pIC50 9.3; enzyme)
